# NKX2-3 (NK2 homeobox 3)

Organism: Homo sapiens
Source: ChIP-Atlas target genes
Method: ChIP-seq peaks within 5 kb of the transcription start site, averaged over public experiments; at most 1,000 genes are listed

Genes ranked by mean peak score (12):
- RGPD2 (RANBP2 like and GRIP domain containing 2)
- RGPD1 (RANBP2 like and GRIP domain containing 1)
- MAMDC2 (MAM domain containing 2)
- COL23A1 (collagen type XXIII alpha 1 chain)
- MTRNR2L8 (MT-RNR2 like 8 (pseudogene))
- MTRNR2L2 (MT-RNR2 like 2 (pseudogene))
- MSH3 (mutS homolog 3)
- DHFR (dihydrofolate reductase)
- VEGFA (vascular endothelial growth factor A)
- MADCAM1 (mucosal vascular addressin cell adhesion molecule 1)
- HHEX (hematopoietically expressed homeobox)
- MSX1 (msh homeobox 1)
